microRNA set: NONMMUG019629
Species: Mus musculus
Database: miEAA, NPInter mature

microRNAs (53):
- mmu-miR-103-3p
- mmu-miR-107-3p
- mmu-miR-1192
- mmu-miR-141-3p
- mmu-miR-146a-5p
- mmu-miR-151-3p
- mmu-miR-154-5p
- mmu-miR-15a-5p
- mmu-miR-15b-5p
- mmu-miR-16-5p
- mmu-miR-182-5p
- mmu-miR-185-5p
- mmu-miR-186-5p
- mmu-miR-1907
- mmu-miR-1928
- mmu-miR-193a-3p
- mmu-miR-193b-3p
- mmu-miR-195a-5p
- mmu-miR-1962
- mmu-miR-199a-5p
- mmu-miR-199b-5p
- mmu-miR-200a-3p
- mmu-miR-205-5p
- mmu-miR-216b-5p
- mmu-miR-290a-5p
- mmu-miR-292a-5p
- mmu-miR-293-5p
- mmu-miR-29b-3p
- mmu-miR-29c-3p
- mmu-miR-31-5p
- mmu-miR-320-3p
- mmu-miR-322-5p
- mmu-miR-323-3p
- mmu-miR-3473a
- mmu-miR-361-5p
- mmu-miR-365-3p
- mmu-miR-411-3p
- mmu-miR-485-5p
- mmu-miR-495-3p
- mmu-miR-497a-5p
- mmu-miR-503-5p
- mmu-miR-543-3p
- mmu-miR-6240
- mmu-miR-6342
- mmu-miR-6353
- mmu-miR-6419
- mmu-miR-7229-5p
- mmu-miR-7a-5p
- mmu-miR-7b-5p
- mmu-miR-802-5p
- mmu-miR-874-3p
- mmu-miR-882
- mmu-miR-93-5p
